Transcription factor: ELK1 (ETS transcription factor ELK1)
Species: Homo sapiens
Database: ChEA3 tissue library, breast
Content: genes co-expressed with the factor in samples of this tissue

Co-expressed genes (300):
LINC00265-3P, RTL3, MTCL1P1, SLC25A1P3, NUTF2P2, RP11-612J15.3, CEACAMP1, RP11-750I4.2, RPL7L1P7, ARAFP1, MLN, CTB-83J4.3, RP11-101E5.2, RP11-109N23.1, AC009892.5, RP11-107P7.2, RP11-524L6.3, CRYGA, RP11-467P22.5, RP11-529O20.2, DUSP12P1, SLC2AXP1, TRBV5-8, RP11-104D21.1, CTC-459F4.7,
IGHVII-51-2, RFPL4AP5, HCG19P, RP11-346J10.2, OR4B2P, EIF4E2P1, POLD2P1, IL17A, RP13-225O21.5, CTD-2230M5.3, SSU72L3, CER1, SMIM23, RP11-60C6.5, AC097359.2, CDRT15P5, EIF4BP1, CENPVL3, AC079325.5, RP11-419N10.5, AC024082.3, OR4C15, AC007253.1, RP11-149P14.1, VN1R34P,
FAM86GP, OR4A13P, ARHGAP9, TFAP2E, UBL5P3, CTB-47B8.5, TRBV12-2, RPSAP6, AKAP14, CCNL2P1, BRD7P5, ACTN4P1, NOS2P2, CST8, UTF1, INSYN2B, INCA1, ANKRD34B, RP11-61D1.3, EEF1GP6, RP11-185N2.1, RP11-448N11.1, SENP3, FOXS1, TPMTP4,
RP11-109N23.6, AC008984.5, RP11-713P14.1, SSU72L4, KRTAP13-5P, AC105052.1, RP3-388M5.8, CPXCR1, RP11-455J15.1, SPATA31A6, PHLDB3, HMGN2P41, RETREG2, OR1AA1P, AL591704.9, RP11-983C2.1, GOLGA8UP, OR2A15P, RP11-7G12.2, FERD3L, RP11-656A10.1, ELOCP23, KRT16P1, CTB-52I2.3, OR52E3P,
NUTF2P6, SLAMF6P1, PRSS44P, RP11-82K18.2, CTD-2526L21.2, RPL7P52, UNC93A, DEFB135, CTC-457E21.4, OR4F8P, OR10G9, VN1R8P, GUSBP8, RP11-241N4.2, RPS10P21, RP11-493E3.2, RP11-701B6.1, RP11-40H20.5, CTC-457E21.5, PSMA8, OR2J4P, RBMX2P1, RP11-169D4.3, XXBAC-BPGBPG34I8.1, DEFA11P,
HEXIM1, RP11-524L6.2, RP11-1259L22.2, RP11-25J3.2, GOLGA8G, AC083760.1, RP11-795H16.2, RP11-98L5.4, PPP1R2C, RP11-123M21.2, CTD-2331H12.5, POLR2J2, IGHV8-51-1, RP11-229P13.27, MRPL51P2, ALAS1, OR4C16, RPL21P8, KRT8P1, RPL7P61, OR5AO1P, SLC25A1P1, GS1-466O4.5, ARL2BPP4, XIRP1,
TTC24, CH17-60O17.1, RP5-890O15.3, KRT18P60, ATP5PBP2, BIN2P2, NAT8, GOLGA8F, RP11-45P15.2, ACP7, HNRNPA3P13, RP11-451H23.2, HNRNPA1P45, KLF8P1, RPL7P40, IFNA17, IFNL3P1, AC093698.1, RP11-272L13.2, NTF6G, RP11-476B13.2, RP3-432I18.1, DEFB108C, CTD-3116E22.6, NPM1P28,
RBMXP2, MTND1P22, ZNF733P, FAM187B, HMGB1P48, KRT16P3, RPS15AP34, RP11-134L4.2, BCO1, HCFC2P1, RP11-588H23.5, RP5-849H19.2, RP11-136I13.2, RP11-429H5.1, AC005477.1, RPLP0P11, CTD-2021A8.3, CXXC1P1, AC004953.1, ADAM20, RP11-684B2.5, VN1R9P, SAP18P1, IGHV3-52, ATP5MGP4,
RP1-232L24.2, GRM5, RP4-597N16.1, RP11-144A16.3, TCL1B, RP11-346J10.3, TIMP4, AC092835.2, LCORL, RP11-479F13.1, ZNF771, SPDYE7P, HIGD1AP4, PAICSP5, RP11-355K23B.1, RP11-132J14.3, KCNG1, DCDC2C, IGHV3-50, OR11K1P, OPRL1, ARRB2, ISL1, FOXN1, KNDC1,
LPA, RP11-101E19.7, JUND, RP11-1152B5.1, CACNA1S, RP11-706C16.13, PRSS45P, SLC25A5P6, DACH2, PRAMEF27, APLNR, CTD-2325K12.1, OR1L4, RP11-347H15.1, RP11-327P2.7, CGB3, RP11-74D3.2, RP11-107P7.6, FAM86LP, LL0XNC01-39B3.1, AC011290.5, RP11-744K17.3, RP11-296L22.7, RP11-864J10.2, LY6G5C,
CTRC, RPS3AP49, C2orf69P4, TRBV7-8, IGHV3OR16-13, RP11-380N8.6, VWA2, RPL21P126, CTD-2313N18.8, UNC93B4, RP11-483E23.4, PRSS42P, PNPT1P1, HCG27, RP11-133K1.1, RP11-560O20.1, CTC-235G5.2, RP11-139F4.2, CTD-2026D20.3, EMX1, RP11-267D19.2, RP11-736G13.2, IMMP1LP1, MRPS21P7, BCS1L,
DUSP15, GIP, RIN3, AC090286.2, TMPRSS11BNL, TRIM75, PRSS57, TLCD5, RPS12P23, TRBV10-1, TUBB4BP7, OR51H2P, RP11-609L23.2, LBX2, POP4, HAPLN2, TPT1P12, NCSTN, GMIP, GPR19, TNPO1P3, BCAP31P1, OR2A12, PPP6R1, KRTAP4-6
